negative regulation of interleukin-5 production
Rattus norvegicus, Gene Ontology annotations

Any process that stops, prevents, or reduces the frequency, rate, or extent of interleukin-5 production.

Identifier: GO:0032714
Synonyms: down regulation of interleukin-5 production; down-regulation of interleukin-5 production; downregulation of interleukin-5 production; negative regulation of IL-5 production
Parent terms: is a negative regulation of cytokine production; is a regulation of interleukin-5 production
Regulates: negatively regulates interleukin-5 production
Aspect: biological process
Evidence codes: IEA electronic annotation; ISO sequence orthology; ISS sequence or structural similarity

Genes annotated directly (7):
- Epx (eosinophil peroxidase): acts upstream of or within, ISO
- Foxp3 (forkhead box P3): acts upstream of or within, ISO
- Ifnl1 (interferon, lambda 1): involved in, ISO
- Lef1 (lymphoid enhancer binding factor 1): involved in, ISO
- Lilrb4 (leukocyte immunoglobulin like receptor B4): involved in, ISO
- Scgb1a1 (secretoglobin family 1A member 1): acts upstream of or within, ISO
- Tnfrsf21 (TNF receptor superfamily member 21): involved in, ISS; IEA; ISO
